Organism: Rattus norvegicus
Source: Gene Ontology annotations
Aspect: molecular function
Evidence codes: IEA electronic annotation; ISO sequence orthology

Genes annotated directly (1):
- Xrcc4 (X-ray repair cross complementing 4): enables, IEA; ISO

GO term: FHA domain binding
Binding to a FHA domain of a protein. The FHA domain is a phosphopeptide recognition domain found in many regulatory proteins, and consists of approximately 80-100 amino acid residues folded into an 11-stranded beta sandwich.
Identifier: GO:0070975
Synonyms: Forkhead-associated domain binding
Parent terms: is a protein domain specific binding
